GO term: protein import into peroxisome matrix
Species: Candida dubliniensis CD36
Database: Gene Ontology annotations
Description: The import of proteins into the peroxisomal matrix. A peroxisome targeting signal (PTS) binds to a soluble receptor protein in the cytosol, and the resulting complex then binds to a receptor protein in the peroxisome membrane and is imported. The cargo protein is then released into the peroxisome matrix.
Identifier: GO:0016558
Synonyms: peroxisome matrix protein import; protein transport to peroxisome matrix
Parent terms: is a peroxisomal membrane transport; is a protein transmembrane import into intracellular organelle; is a protein localization to peroxisome; is a establishment of protein localization to peroxisome
Aspect: biological process
Evidence codes: IEA electronic annotation

Genes annotated directly (1):
- PEX7 (Pex7p): acts upstream of or within, IEA
